Organism: Homo sapiens
Source: GenCC gene-disease validity submissions

Genes (1):
- RAX2 (retina and anterior neural fold homeobox 2): limited (autosomal recessive, Ambry Genetics); strong (autosomal recessive, Labcorp Genetics (formerly Invitae)) PMID:30377383; strong (autosomal recessive, PanelApp Australia) PMID:15028672 PMID:25789692

Disease: retinitis pigmentosa 95
Identifier: MONDO:0859308
